Organism: Homo sapiens
Source: DisGeNET, curated associations
Class: Neoplastic Process

Associated genes (8):
- EWSR1 (EWS RNA binding protein 1): score 0.30; CTD; 1 papers
- HES1 (hes family bHLH transcription factor 1): score 0.30; CTD; 1 papers
- NOTCH2 (notch receptor 2): score 0.30; CTD; 1 papers
- PMS2 (PMS1 homolog 2, mismatch repair system component): score 0.30; CTD; 1 papers
- PON1 (paraoxonase 1): score 0.30; CTD; 1 papers
- PTCH1 (patched 1): score 0.30; CTD; 1 papers
- SMO (smoothened, frizzled class receptor): score 0.30; CTD; 1 papers
- HEY1 (hes related family bHLH transcription factor with YRPW motif 1): score 0.30; CTD; 1 papers

Disease: Spongioblastoma
UMLS: C0334584
